methionine adenosyltransferase regulator activity
Mus musculus, Gene Ontology annotations

Binds to and modulates the activity of methionine adenosyltransferase.

Identifier: GO:0048270
Synonyms: MAT regulator activity
Parent terms: is a enzyme regulator activity
Aspect: molecular function
Evidence codes: ISO sequence orthology

Genes annotated directly (1):
- Mat2b (methionine adenosyltransferase 2 non-catalytic beta subunit methionine): enables, ISO
